Qk
Mus musculus, miEAA, NPInter mature

microRNAs (19):
mmu-miR-98-5p, mmu-miR-2136, mmu-miR-30c-2-3p, mmu-miR-214-3p, mmu-miR-1898, mmu-miR-871-5p, mmu-miR-6240, mmu-miR-540-3p, mmu-miR-107-3p, mmu-miR-30c-1-3p, mmu-miR-103-3p, mmu-miR-383-5p, mmu-miR-493-3p, mmu-miR-743b-3p, mmu-miR-300-3p, mmu-miR-695, mmu-miR-298-5p, mmu-miR-1193-3p, mmu-miR-761
